INTERLEUKIN-10 LEVELS
Homo sapiens, Enrichr library GWAS Catalog 2025

Set type: genes mapped to variants associated with a trait
Resource: https://www.ebi.ac.uk/gwas

Genes (13):
ALG5, BCL2L13, CDYL2, DCLK1, DCUN1D5, F13A1, IPO7, NMD3, OLFM1, SUPT20H, TBX1, VEGFA, YWHAZ
